Organism: Homo sapiens
Source: ChEA3, GTEx co-expression library
Content: the 300 genes whose expression follows the factor's most closely across GTEx samples

Co-expressed genes (300):
ARHGAP35, TSN, SENP2, DDX25, SRPK2, UBE2N, SSX2IP, SRSF12, NME5, STPG1, LANCL2, MORN2, BAP1, AMZ2, PAFAH1B1, KLHDC3, RFX4, EVI5L, KLHDC9, EIF4G3, EFCAB11, SYT16, AK6, IFT22, TRIM37,
SURF2, HSPA4L, FAM181A, CFAP263, PDXK, BAG5, LINC01649, ANKRD19P, PPP1R7, MCMDC2, CCDC181, CCDC91, EIF4E, OSCP1, DNAJC18, TSPYL5, GDF9, LRRC73, ERICH3, MIEF1, CCDC34, ZNF571-AS1, DNAL4, BSCL2, HIPK4,
RNF6, LIN28B, PRR19, NRAV, LINC01664, CCNY, CPEB3, DPCD, AGGF1, PIERCE1, GUCA1A, MFF, SPTBN2, RANGAP1, DHX57, FAM229B, MFAP3L, FBXO45, BTRC, CUL3, RETREG2, PPM1E, DCUN1D1, ZFP91, BSN-DT,
LIAT1, NEK4, PACRGL, GRK4, ANKRD30BL, FAM220A, ANKRD45, DBIL5P, LRTOMT, AZIN2, CEP76, LRRC27, CENPS, IQCE, SPATA7, SH3GL3, ZFHX2, NUDT11, TAFAZZIN, LZTFL1, TRIM36, SLC4A1AP, WASF1, IFT70A, LMLN,
GARIN5A, ZNF213, MEIG1, YWHAE, SP100, SMARCA4, SYCE1, RANBP9, LRRC37A6P, ERI3, FAM135B, FBXO15, ABCA17P, TDRKH, ARL9, THUMPD3, TLCD3B, MSL3B, MEIOC, PIAS2, CKAP5, STKLD1, CFAP36, PCAT6, ZMYND12,
USP5, SPA17, TMEM232, RND2, CDKL3, COPRS, DCC, RCN2, SPACA9, HSF2BP, RPGRIP1L, PPME1, TEX26, TSGA10, GIT1, LINC01356, C16orf46, TCFL5, MICA, SCAND3, CARINH, SMKR1, CFAP184, SPAG16, KHDRBS3,
GSDMD, MEA1, GPR137, TBC1D26, MARCHF11, KIF9, ATG13, HLA-F-AS1, ANKRD42, CETN3, NOL4, GNL1, CYP51A1-AS1, CFAP20DC, FAM216A, CHCHD6, NKAPL, CCDC136, DISP3, TUBB4B, GLIPR1L2, PACRG, TSNAXIP1, MIR4300HG, ZNF569,
METTL6, GALNTL5, PLCH1, CSMD1, GTF2IRD1P1, GSTM3, DYNLT2B, ZSWIM2, GABRG3, LRRC56, EFCAB6, MIMT1, CCDC87, ASRGL1, CNNM1, ATP6V1E2, ADO, FAM169A, C22orf31, MROH8, TBPL1, COIL, GAS2L1P2, FSIP1, UBR7,
DRG1, PCYT2, KLHDC10, SAMD15, DRC5, LINC00620, ROCK1P1, RAB11FIP5, KDM4D, CCDC88A, SLC7A4, CABYR, SBNO1, ANKEF1, SOHLH2, DEUP1, RNF32, FBXL19, ABCC12, OAZ3, CFAP90, SPMIP6, C22orf42, PPIL6, TDRD5,
C16orf96, ACRV1, CRACD, TEP1, DYNLRB2, TOLLIP, ARV1, PDZD9, AFG1L, LEMD1, LRRC9, LCA5L, SHANK2-AS1, BRAP, TMEM191C, PSMG1, CPNE1, SPATA33, PIH1D2, IQCK, TPGS2, KIF17, AKNAD1, PPEF1, FAM217A,
PRC1-AS1, SRRM2-AS1, TEX29, LINC00606, ZNHIT2, CAMSAP1, RAD17, CFAP221, PDZD8, DZIP3, LINC01995, MORF4L1, NT5C1B, FBXO36, CDIPTOSP, FER1L6-AS2, ISLR2, SPATA17, MAEL, DDI1, YPEL1, MKRN2, SPATA19, TLE4, TTLL5,
STMN1, MEX3C, ZSCAN5A, TMEM35B, F11-AS1, LINC00906, BTG4, LINC02125, ZC3H11D, RNF157-AS1, PJVK, IPO5, BOD1L2, PHF7, SPACA1, CLCN3, CFAP97D1, TUBG1, PLAAT1, CFAP206, ZFAND4, GKAP1, TOMM34, CDKL2, RGS22

Transcription factor: ATMIN (ATM interactor)
